abnormal skin pigmentation
Mus musculus, Mouse Genome Informatics, Mammalian Phenotype annotations of single-gene genotypes

anomaly in the coloration of the skin due to changes in the amount, shape, or distribution of cells producing pigment

Identifier: MP:0002095
Synonyms: abnormal cutaneous pigmentation; skin: pigmentation anomalies
Parent terms: is a pigmentation phenotype; is a abnormal skin coloration
Child terms with annotated genes: abnormal ear pigmentation (38); abnormal digit pigmentation (21); absent skin pigmentation (11); abnormal tail pigmentation (72); abnormal foot pigmentation (59); abnormal dermal pigmentation (4); abnormal epidermal pigmentation (10); variable depigmentation (9); pigment incontinence (4); delayed skin pigmentation appearance (1); decreased skin pigmentation (21); abnormal forehead pigmentation (1); increased skin pigmentation (1)

Genes whose perturbation gives this phenotype (46):
- a (nonagouti): A<w-46J>/a; A<w-47J>/A; A<w-46J>/A<w-46J>; 1 more
- Adamts20 (ADAM metallopeptidase with thrombospondin type 1 motif 20): Adamts20<bt-2R>/Adamts20<bt-2R>; Adamts20<bt-1R>/Adamts20<bt-1R>
- Ank1 (ankyrin 1, erythroid): Ank1<nb>/Ank1<nb>; Ank1<pale>/Ank1<pale>
- Ap3b1 (adaptor-related protein complex 3, beta 1 subunit): Ap3b1<pe-14J>/Ap3b1<pe-14J>; Ap3b1<pe-15J>/Ap3b1<pe-15J>
- Ascl1 (achaete-scute family bHLH transcription factor 1): Ascl1<tm1And>/Ascl1<tm1And> PMID:8221886
- Barx2 (BarH-like homeobox 2): Barx2<tm1Rsd>/Barx2<tm1Rsd> PMID:15728386
- Brca1 (breast cancer 1, early onset): Brca1<tm2Arge>/Brca1<tm2Arge> PMID:11358863
- Chrng (cholinergic receptor, nicotinic, gamma polypeptide): Chrng<tm2(Chrne)Vwi>/Chrng<tm2(Chrne)Vwi> PMID:21305030
- chtl: chtl<2J>/chtl<2J>
- Crm (cream): Crm/Y; Crm/Crm<+>; Crm/Crm
- Del(7)Tyr<c-3H>: Del(7)Tyr<c-3H>/Del(7)Tyr<c-3H> PMID:4296364
- Dock7 (dedicator of cytokinesis 7): Dock7<mnlt>/Dock7<mnlt> PMID:19202056
- Dsg4 (desmoglein 4): Dsg4<lah-J>/Dsg4<lah-J> PMID:10839719
- Dst (dystonin): Dst<dt-J>/Dst<dt-J> PMID:16087202
- Eda (ectodysplasin-A): Eda<Ta>/Eda<Ta> PMID:13103353; Eda<Ta>/Y PMID:13103353
- Edaradd (EDAR associated via death domain): Edaradd<cr>/Edaradd<cr> PMID:24539712
- Egfr (epidermal growth factor receptor): Egfr<Mhdadsk5>/Egfr<Mhdadsk5> PMID:12533510; Egfr<Mhdadsk5>/Egfr<+> PMID:12533510
- Foxn1 (forkhead box N1): Foxn1<tw>/Foxn1<tw> PMID:12893877
- Fryl (FRY like transcription coactivator): Fryl<tm1a(KOMP)Wtsi>/Fryl<+>
- Gnaq (guanine nucleotide binding protein, alpha q polypeptide): Gnaq<Mhdadsk1>/Gnaq<+> PMID:12533510
- Hps4 (HPS4, biogenesis of lysosomal organelles complex 3 subunit 2): Hps4<le>/Hps4<le> PMID:6031677
- Kit (Kit proto-oncogene receptor tyrosine kinase): Kit<W-82J>/Kit<+>; Kit<Wads>/Kit<Wads> PMID:15731517
- Kitl (kit ligand): Kitl<Sl-con>/Kitl<+> PMID:7533739; Kitl<Sl-con>/Kitl<Sl-con> PMID:7533739
- Krt1 (keratin 1): Krt1<Mhdadsk12>/Krt1<+> PMID:16528356
- Krt2 (keratin 2): Krt2<Mhdadsk2>/Krt2<Mhdadsk2> PMID:12533510; Krt2<Mhdadsk2>/Krt2<+> PMID:12533510
- Krt4 (keratin 4): Krt4<tm1Rak>/Krt4<tm1Rak> PMID:9727004
- Lgt: Lgt/Lgt
- Lyst (lysosomal trafficking regulator): Lyst<bg-16J>/Lyst<bg-16J>; Lyst<bg-10J>/Lyst<bg-10J>
- m2.8.6Djba: m2.8.6Djba/m2.8.6Djba<+> PMID:14499351
- Mc1r (melanocortin 1 receptor): Mc1r<e>/Mc1r<e> PMID:16988713; Mc1r<taw>/Mc1r<taw> PMID:15653560; Mc1r<E-so>/Mc1r<E-so>; 1 more
- Mitf (melanogenesis associated transcription factor): Mitf<Mi-H>/Mitf<Mi-H> PMID:11929848
- Ptpn6 (protein tyrosine phosphatase, non-receptor type 6): Ptpn6<me>/Ptpn6<me> PMID:1184950; Ptpn6<me-2J>/Ptpn6<me-2J> PMID:1184950
- Rab27a (RAB27A, member RAS oncogene family): Rab27a<ash>/Rab27a<ash>
- Rab38 (RAB38, member RAS oncogene family): Rab38<cht>/Rab38<cht> PMID:11917121
- Rag1 (recombination activating 1): Rag1<tm1Mom>/Rag1<tm1Mom> PMID:18354038
- Rps19 (ribosomal protein S19): Rps19<Mhdadsk3>/Rps19<+>
- Rps20 (ribosomal protein S20): Rps20<Mhdadsk4>/Rps20<+>
- Slc45a2 (solute carrier family 45, member 2): Slc45a2<uw-4J>/Slc45a2<uw-4J>; Slc45a2<uw-5J>/Slc45a2<uw-5J>
- Snai2 (snail family zinc finger 2): Snai2<tm2Grid>/Snai2<tm2Grid> PMID:12149208
- Spta1 (spectrin alpha, erythrocytic 1): Spta1<sph-ha>/Spta1<sph-ha>
- Tal1 (T cell acute lymphocytic leukemia 1): Tal1<Hpt>/Tal1<+>; Tal1<Hpt>/Tal1<Hpt>; Tal1<Hpt>/Tal1<+> PMID:1836514
- Traf6 (TNF receptor-associated factor 6): Traf6<tm1Jino>/Traf6<tm1Jino> PMID:12060722
- Ttc7 (tetratricopeptide repeat domain 7): Ttc7<hea>/Ttc7<hea> PMID:6678340
- Tyr (tyrosinase): Tyr<cm1OR>/Tyr<cm1OR> PMID:9023352
- uwl: uwl/uwl
- Zfp141 (zinc finger protein 141): Zfp141<Gt(pT1ATGBetageo)1Ruiz>/Zfp141<Gt(pT1ATGBetageo)1Ruiz> PMID:12904583

Further genes annotated to more specific terms (115):
Rgsc1520, ples, Bloc1s3, Mdm4, Rgsc320, Rgsc515, Rgsc63, Myo10, Rad50, Fscn1, Rgsc736, Mut1488, Rgsc444, Cbl, Gsfwt, Oca2, oda, Rgsc394, Mysm1, Rps12, Slc24a5, Mhdadsk6, Krt76, Mut640, Bswt,
Trp53, Rgsc803, Mut607, Pedc, Mut1139, Skc39, En1, Rpl27a, Gt(ROSA)26Sor, Rgsc150, Hps1, Vangl1, Gena100, Ctla4, Rgsc525, Rgsc510, Sox10, Adamts9, Tas6, Rgsc398, Acd, Mut1305, Tmgc21, skc15, Braf,
Rgsc269, Mhdasco7, Arpc1b, Rgsc662, crsp, blnt, Aft, Rgsc194, gdn, Rack1, Mdm2, Polh, Cal7, Mpzl3, Ikbkg, Rgsc713, Mut1679, Hps6, m2.10.5Djba, Recql4, Skc43, wn, Rgsc1091, Dfp2, Whto,
Fgfr2, Lmna, Ednrb, Gena160, Pax3, Atp7a, Spag9, Dkf, Rgsc755, Rgsc526, Tas2, Rgsc715, bhv4, Alk, Rgsc207, Rgsc767, Nf1, Rgsc990, Rgsc45, Q, Aebp2, Tpcn2, dj, Gena26, Gena176,
Mhdadsk8, ge, Rgsc183, Rgsc372, Mut495, Mcoln3, Bace2, anem, Hps5, Gna11, Gena172, Hcfc1, Myo5a, Pfas, Ece1
